Organism: Homo sapiens
Source: Harmonizome dataset GeneRIF Biological Term Annotations
Set type: biological term
Association: gene-biological term associations from literature-supported statements describing functions of genes
Measurement: association by literature curation

Genes (33):
ABL1 ATG9A BCR CCNT1 CEBPA COL1A1 DNMT1 DNMT3A DNMT3B GRN IGF1 IL15 IRF1 LOX MAPK10 MIR15A MIR16-1 MIR205 MIR221 MIR26A1 MIR26B MIR29A MIR29B1 MIR29B2 MIR29C
MYC NEWENTRY PTEN SERPINH1 SLC16A1 SP1 SPI1 TET2

Gene set: mir29b
